# hsa-miR-377

Organism: Homo sapiens
Source: miRecords validated targets

Validated targets (1):
- PAK1 (p21 (RAC1) activated kinase 1): PMID 18716028
